mitotic metaphase to anaphase transition defect
Caenorhabditis elegans, WormBase phenotype annotations

Cells exhibit variations in the process whereby a cell progresses from metaphase to anaphase during mitosis, compared to control. Metaphase is the second stage of chromosome segregation in the cell cycle where chromosomes become aligned on the equatorial plate of the cell and anaphase is the stage where sister chromatids separate and migrate towards the poles of the spindle.

Identifier: WBPhenotype:0001497
Parent terms: is a metaphase to anaphase transition defect
Child terms with annotated genes: germ cell mitosis metaphase to anaphase transition block (3)

Genes whose perturbation gives this phenotype (5):
- cdc-48.3 (ATPase family protein 2 homolog): (RNAi) WBPaper00032264
- emb-30 (Abnormal embryogenesis protein 30): (allele) WBPaper00003989; (allele) WB:WBVar00253063; (allele) WB:WBVar00253064; 5 more
- fzy-1 (WD repeat-containing protein fzy-1): (RNAi) WBPaper00033077
- mat-1 (Cell division cycle protein 27 homolog): (RNAi) WBPaper00033077
- rpt-6 (26S proteasome regulatory subunit 8): (RNAi) WBPaper00033077

Further genes annotated to more specific terms (2):
- top-3A (DNA topoisomerase 3)
- nft-1 (Nitrilase homolog)
